Organism: Mus musculus
Source: CellMarker 2.0
Tissue: Liver
Condition: normal

Marker genes (21):
- Afp (alpha fetoprotein): experiment (PMID 34253736)
- Axin2 (axin 2): experiment (PMID 34253736)
- Cd34 (CD34 antigen): experiment (PMID 35278227)
- Epcam (epithelial cell adhesion molecule): experiment (PMID 34253736)
- Gli1 (GLI-Kruppel family member GLI1): experiment (PMID 35278227)
- Gpc6 (glypican 6): experiment (PMID 33883145)
- Icam1 (intercellular adhesion molecule 1): experiment (PMID 34253736)
- Islet-1: experiment (PMID 19131261)
- Itga6 (integrin alpha 6): experiment (PMID 34253736)
- Kit (Kit proto-oncogene receptor tyrosine kinase): experiment (PMID 25132272)
- Lgr5 (leucine rich repeat containing G protein coupled receptor 5): experiment (PMID 32044522, 34253736)
- Nanog (Nanog homeobox): experiment (PMID 19131261, 19171902)
- Notch2 (notch 2): experiment (PMID 34253736)
- Pou5f1 (POU domain, class 5, transcription factor 1): experiment (PMID 22793052)
- Prkg1 (protein kinase, cGMP-dependent, type I): experiment (PMID 33883145)
- Prom1 (prominin 1): reported as CD133; experiment (PMID 25132272)
- Sox2 (SRY (sex determining region Y)-box 2): experiment (PMID 19131261)
- Sox9 (SRY (sex determining region Y)-box 9): experiment (PMID 32044522, 34253736)
- Tbx3 (T-box 3): experiment (PMID 34253736)
- Tert (telomerase reverse transcriptase): experiment (PMID 34253736)
- Thy1 (thymus cell antigen 1, theta): experiment (PMID 22793052, 35278227)

Cell type: Stem cell, Liver
Cell Ontology: CL:0000034
Papers: Extrahepatic cells contribute to the progenitor/stem cell response following reduced-size liver transplantation in mice. Experimental biology and medicine (Maywood, N.J.) 2007 (PMID 17392494) | Retained features of embryonic metabolism in the adult MRL mouse. Molecular genetics and metabolism 2009 (PMID 19131261) | Toll-like receptor 4 mediates synergism between alcohol and HCV in hepatic oncogenesis involving stem cell marker Nanog. Proceedings of the National Academy of Sciences of the United States of America 2009 (PMID 19171902) | Proliferation and differentiation potential of mouse adult hepatic progenitor cells cultured in vitro. Acta biochimica et biophysica Sinica 2010 (PMID 20119623) | Liver-specific Ldb1 deletion results in enhanced liver cancer development. Journal of hepatology 2010 (PMID 20828852) | Repopulation of human origin hepatocyte progenitor-like cell line, THLE-5b, in the SCID mouse liver under p21-mediated cell growth-arresting conditions. Cell transplantation 2012 (PMID 22793052) | TGF-beta signaling alters the pattern of liver tumorigenesis induced by Pten inactivation. Oncogene 2014 (PMID 25132272) | YAP, but Not RSPO-LGR4/5, Signaling in Biliary Epithelial Cells Promotes a Ductular Reaction in Response to Liver Injury. Cell stem cell 2019 (PMID 31080135)
